maximal midexpiratory flow rate
Homo sapiens, Harmonizome dataset GAD Gene-Disease Associations

Measurement of rate of airflow over the middle half of a FORCED VITAL CAPACITY determination (from the 25 percent level to the 75 percent level). Common abbreviations are MMFR and FEF 25%-75%. (Experimental Factor Ontology, EFO_0004313)

Set type: disease
Association: gene-disease associations curated from genetic association studies
Measurement: genetic association by data aggregation from genome-wide association and other genetic association studies

Genes (13):
- ABCC9 (ATP binding cassette subfamily C member 9)
- ATXN7 (ataxin 7)
- DNMT3B (DNA methyltransferase 3 beta)
- IL6R (interleukin 6 receptor)
- KCNH5 (potassium voltage-gated channel subfamily H member 5)
- KYAT3 (kynurenine aminotransferase 3)
- LIPF (lipase F, gastric type)
- MTUS2 (microtubule associated scaffold protein 2)
- NID2 (nidogen 2)
- PTPRD (protein tyrosine phosphatase receptor type D)
- RPS6KA2 (ribosomal protein S6 kinase A2)
- TCF12 (transcription factor 12)
- ZNF607 (zinc finger protein 607)
